# stress fiber assembly

Organism: Rattus norvegicus
Source: Gene Ontology annotations
Aspect: biological process
Evidence codes: IBA biological aspect of ancestor; IEA electronic annotation; IMP mutant phenotype; ISO sequence orthology; ISS sequence or structural similarity

The aggregation, arrangement and bonding together of a set of components to form a stress fiber. A stress fiber is a contractile actin filament bundle that consists of short actin filaments with alternating polarity.

Genes annotated directly (12):
- Phactr1 (phosphatase and actin regulator 1): involved in, ISS; IBA; ISO
- Eln (elastin): acts upstream of or within, ISO
- Ptk2b (protein tyrosine kinase 2 beta): involved in, IMP PMID:11739395
- Luzp1 (leucine zipper protein 1): involved in, ISS; ISO
- Dnm2 (dynamin 2): involved in, IMP PMID:35620056
- Srf (serum response factor): acts upstream of or within, ISO
- Pdlim1 (PDZ and LIM domain 1): involved in, IMP PMID:22659164
- Rhoa (ras homolog family member A): acts upstream of or within, ISO | involved in, ISS; IBA; ISO
- Tnfaip1 (TNF alpha induced protein 1): involved in, ISS; IEA; ISO
- Spag6l (sperm associated antigen 6-like): acts upstream of or within, ISO
- Zeb2 (zinc finger E-box binding homeobox 2): involved in, IMP PMID:31784544
- Sorbs1 (sorbin and SH3 domain containing 1): involved in, ISS; ISO

Genes annotated directly: involved in, IEA; ISO (4):
Itgb5, Cul3, Zyx, Fhdc1

Genes annotated directly: involved in, ISO (5):
Arrb1, Fam171a1, Kctd13, Myl9, Src

Shown not to apply (2):
- Itgb1 (integrin subunit beta 1): involved in, ISO
- Pdcd10 (programmed cell death 10): involved in, ISO

Identifier: GO:0043149
Parent terms: is a contractile actin filament bundle assembly; is a actomyosin structure organization
